GO term: budding cell bud growth
Species: Candida albicans SC5314
Database: Gene Ontology annotations
Description: The process in which the bud portion of a cell that reproduces by budding irreversibly increases in size over time by accretion and biosynthetic production of matter similar to that already present.
Identifier: GO:0007117
Parent terms: is a growth; part of cell budding
Child terms with annotated genes: budding cell apical bud growth (2)
Aspect: biological process
Evidence codes: IBA biological aspect of ancestor

Genes annotated directly (2):
- DCW1 (putative mannan endo-1,6-alpha-mannosidase): involved in, IBA
- DFG5 (putative mannan endo-1,6-alpha-mannosidase): involved in, IBA

Further genes annotated to more specific terms (2):
- CAALFM_C402240CA (uncharacterized protein)
- ROT1 (Rot1p)
